Organism: Mus musculus
Source: TFLink, small-scale evidence

Targets (4):
- Rbp4 (retinol binding protein 4, plasma): inferred by curator [TRRUST]; PMID 29087512, 19389484
- Brca1 (breast cancer 1, early onset): inferred by curator [TRRUST]; PMID 16007157, 29087512, 12640109
- Rag2 (recombination activating gene 2): inferred by curator [TRRUST]; PMID 29087512, 15713121
- Insr (insulin receptor): inferred by curator [TRRUST]; PMID 29087512, 12665574

Transcription factor: Hmga1 (high mobility group AT-hook 1)
